Disease: posterior polymorphous corneal dystrophy 4
Species: Drosophila melanogaster
Database: Alliance of Genome Resources disease annotations
Description: A posterior polymorphous corneal dystrophy that is characterized by an irregular posterior corneal surface with occasional opacities of variable size and shape and that has material basis in heterozygous mutation in the GRHL2 gene on chromosome 8q22.
Identifier: DOID:0080669
Synonyms: PPCD4
Parent terms: is a autosomal dominant disease; is a posterior polymorphous corneal dystrophy
Evidence codes: IEA electronic annotation

Associated genes (1):
- grh (grainy head): implicated via orthology, IEA based on GRHL2 (Hsa)
